Organism: Mus musculus
Source: miEAA, NPInter mature

microRNAs (1):
- mmu-miR-493-3p

microRNA set: 4930599N23Rik
